Organism: Arabidopsis thaliana
Source: Gene Ontology annotations
Aspect: molecular function
Evidence codes: IEA electronic annotation; ISS sequence or structural similarity

Genes annotated directly (1):
- LDOX (leucoanthocyanidin dioxygenase): enables, IEA; ISS PMID:9112784

GO term: leucocyanidin oxygenase activity
Catalysis of the reaction: leucocyanidin + 2-oxoglutarate + O2 = cis- or trans-dihydroquercetin + succinate + CO2 + 2 H2O.
Identifier: GO:0050589
Parent terms: is a oxidoreductase activity, acting on paired donors, with incorporation or reduction of molecular oxygen, with 2-oxoglutarate as one donor, and the other dehydrogenated
